Kinase: WNK1 (WNK lysine deficient protein kinase 1)
Species: Homo sapiens
Database: PTMsigDB
Category: kinase substrate sites curated by PhosphoSitePlus

Substrates and sites (5):
- WNK1 (WNK lysine deficient protein kinase 1): S382
- OXSR1 (oxidative stress responsive kinase 1): S325; T185
- PCF11 (PCF11 cleavage and polyadenylation factor subunit): S120; T121
- SLC12A6 (solute carrier family 12 member 6): T991; T1048
- STK39 (serine/threonine kinase 39): T231; S371
